Organism: Mus musculus (genes given as human orthologs)
Source: Harmonizome dataset Allen Brain Atlas Adult Mouse Brain Tissue Gene Expression Profiles
Set type: tissue
Association: gene-tissue associations by differential expression of gene across tissues
Measurement: gene expression by in situ hybridization

High expression (603):
MDGA2, ZKSCAN2, ASPG, BNIP3, TPMT, MYO1A, PAX8, CHRNG, EVPL, HIGD1A, ZCWPW2, CORO6, KLHL40, RNF208, NSD1, JMJD6, TIMM17A, THEM6, EMILIN1, ECI2, OTOA, DPP9, SPICE1, ANKRD16, NUP54,
TAS1R3, TMEM25, DUSP28, GEN1, PCDHB5, CHRAC1, NAT9, TACR2, CENPL, TRIM37, IMPG2, STPG3, HMGXB4, MBD1, CDKN2AIP, SKP1, POLD3, C5orf47, SCFD2, SMCR8, C1orf216, ASXL2, VARS2, TEN1, PTGFR,
ING5, CDH7, TCAF2, ULK1, NEK4, ACO2, JAKMIP2, ANKRD13C, POLM, TEKT5, G6PC2, DSCC1, IDO1, STAR, EVI2A, BACC1, LYSMD2, TERB2, NAT10, GSC, GPAA1, TRAF3IP3, ALKBH6, CPVL, BABAM1,
TBP, CST9L, ARHGEF6, HBP1, INTS6L, THG1L, SYNE4, KCNJ13, PRCP, TIMM21, RBKS, C6orf47, NR1I3, POM121L2, TNNI2, TTI2, DHX38, ZNF646, NUPR2, TMEM160, MTPAP, SLC60A2, SLAIN1, BCKDHB, RTP1,
RRN3, ATP9A, MAPK6, SIGLEC1, GP2, ITK, SHLD2, TGFBRAP1, SERPINB12, TLCD3B, HIKESHI, CBLIF, SMIM19, TBCB, MED20, DDA1, RPP14, SCRT1, MAT1A, TNS4, CEP290, EAF1, FAM111A, TDP2, NIPAL1,
SEC14L4, ARPC1B, FBXO24, LSG1, ZNF551, GBF1, SNRPD1, THNSL1, KLF8, CCR7, MISP, AMOTL2, EIF1AY, GIMAP1-GIMAP5, FAM171A2, WDTC1, GARS1, GLS2, MRPL45, CDNF, SPIRE2, IFT172, PAQR9, ADAM7, PPP2R5E,
NCS1, PNKD, POLR1E, HAPLN1, TAF6L, SNPH, CBX3, UBE4B, UGT2A3, CTR9, CCDC68, CAMTA1, RILP, NDUFA12, AMPH, NR1H2, TTC33, PLPP4, TLR7, PIGO, FBLN7, UBQLN1, EP400, RNF157, VSNL1,
KBTBD11, OGG1, ELOA, RARRES1, FBXO5, TKTL1, LRP3, FERMT3, NDUFS6, POLG2, MICU3, GLUD1, ERBB3, LOC101928761, KRT13, NECTIN4, HAPLN4, LRRIQ3, SAXO6, LOC100652824, COL4A6, LGI2, SSC4D, CMC1, TNNI1,
NAP1L2, FAF1, ANKRD9, AP1M1, PLCD4, TFAP2A, TRPM2, RAB38, H2AZ1, OR1N2, ELMOD3, GEMIN7, PDE1C, FUT7, TMEM242, KHDC4, EIF1AD, GXYLT1, CNTNAP1, ZC3H12C, LGMN, ADAMTS5, RNASE11, COMTD1, HSPB2,
GP6, CHRNB1, MRPL37, CAMK2G, COX5A, SLC13A2, GPR18, PC, XPO4, PHOSPHO1, SLC9A1, SCN4A, IKZF4, ZFP62, ZNF511, STIP1, ZNF764, CBX1, COX6A1, GLRX, KRT222, ZMYM1, NUDT15, SNURF, ADTRP,
TBC1D2, NIT1, SYNCRIP, ADAM23, KCNAB3, TSEN2, GHITM, SAMM50, DCLRE1A, KARS1, SLC38A9, DLX3, IQCF5, CACNG2, XDH, LRRC49, S100A3, HSPA4L, VTA1, UEVLD, LPCAT2, COX11, HSD17B7, UFM1, POC5,
MED4, C2CD3, SKA2, ELAC2, SLC45A4, C9orf50, VAMP8, PROX2, FMO4, SH2D4A, TMEM147, GPR63, SPAG9, STK35, SPATC1L, ZNF212, ZFAND1, ENPEP, CACNA2D4, CMPK2, GUCA2A, GNE, CAPRIN1, MTMR7, CCDC154,
ECSCR, NDUFB3, PRELID3A, CNNM3, CCT2, MUM1, KLC2, CAMKMT, CYTIP, GMNN, SFMBT2, RNF146, BRICD5, PTRH1, RHOT1, IFFO1, ERCC6L2, KRT5, DNAJA1, RABEPK, UBAP1, TBATA, TMEM65, EPC2, PPP4R1,
NOG, E2F4, MRTO4, TPRA1, FCHSD2, KIF3B, DIS3, TMEM245, BCL7B, LITAF, LRP12, CC2D1B, PI4K2A, FARSA, FCAMR, MEDAG, LOC100129361, NR2C2AP, PSMD6, FBXO31, KLF12, HECTD1, ZNF438, PCDHB11, ARSI,
BPIFC, CES3, NACC2, NDUFA10, CHD6, TCAP, CDCA5, PATE2, TBC1D12, BEND6, CENPU, LRIG2, CITED1, TERF1, EIF4G3, QTRT2, VPS53, CDX2, RINT1, SCO1, NCBP1, AFF3, ZZZ3, OLFML3, PTPN7,
GNPDA1, ZCCHC3, SF3B4, KLF15, PFN2, DFFB, TROAP, GAS2, H2BC18, CREB3L1, SPAST, GJA8, B3GALT5, URGCP, VWA5B2, ZNF585A, IPO8, IMPA1, CLUH, ERBB2, EML4, ZSWIM8, ACTR10, FTSJ1, CCDC186,
TMX3, SNORC, OSGEPL1, PHOX2B, SUN5, PDS5B, HOXA2, HSP90AB1, ITGB1BP2, ADAMTS20, CACNG7, TUBE1, RNASE6, RBCK1, CADPS, CPEB3, ASPNAT, EIF4B, YTHDF1, GLIS2, NARS1, ZNF398, ASF1A, GHRH, MGAT3,
TSHZ1, SURF1, M6PR, RALGPS1, REEP4, ASAH2, CLGN, MFSD8, MTUS2, NKIRAS2, TENT4B, ADRM1, TAF1B, ERMARD, KANK4, LRCOL1, KIF6, TBC1D10B, MIDEAS, JMY, RASSF10, TEKTL1, EHMT2, NXPE3, SUGT1,
GSTCD, CAPN1, ADCY4, ABCC10, RSPO4, PPIB, CFAP263, SLC46A1, CYP2R1, ACBD6, DRC3, CSNK1G2, NDUFV1, DOCK8, CNFN, TSPYL5, FBXL17, TRAPPC3, MTHFD1L, DOK3, LYAR, RPL7, ACSL6, RYR2, FEZ1,
CAB39, SCRN2, INTS2, MRPS12, AOC2, CCDC85B, TSLIG3C, UBTD1, GPR65, SOCS4, PLA2G12A, AOAH, TNMD, DCAF10, RNF126, ARHGAP17, TRIM2, HOXB5, TULP1, ARPC5L, CPM, R3HDML, PLIN4, SEMA5B, ABCB9,
NFAT5, TRNAU1AP, SDR9C7, BLVRA, MYO6, PSTPIP2, ZUP1, FYTTD1, RPL4, ZNF597, MRPL46, TANGO2, N4BP2, SLC9A7, PTTG1, CCDC93, HSPB7, RANBP10, HOXC4, SSTR5, SFRP1, DGAT1, PARVA, EPRS1, PTER,
NLRP10, PHLDA2, PTHLH, PIGM, COPS7B, PTCD3, ATP5IF1, SLC22A8, NOL8, DPP8, ABCA5, ABCF2, CTSK, DDX51, LRRC75B, NR0B2, RABGEF1, CCDC59, SERPINB4, IL17D, TAS2R46, ZCCHC7, MAP7D2, MARCHF2, CNTD1,
CHCHD7, TNK2, ZFYVE9, TLK2, TSEN54, GDI2, CYFIP2, FBXO28, TRAPPC2L, SLC44A3, FBXW2, TBX20, SCN4B, ZMAT1, HCFC1R1, CPN2, VASH2, FBXO16, TCF7L1, USP51, RNASEH2A, ZKSCAN1, DDX25, PRMT3, BARX1,
IRF9, RCSD1, KGD4, MRM1, ITGA2, CCDC102A, CTSB, SLC10A3, SCYL1, SVIP, WDR59, TIGD3, USP25, POLR2F, CALHM4, SART1, FOXI2, OGFOD2, PANX2, PSTK, POP5, SMARCA2, GPR157, MECR, RPS19BP1,
RBM12, ORC1, BCL2

Low expression (486):
AGR3, CYP7B1, TMEM119, TSKU, NUBP2, DAPP1, PPRC1, FAM229B, SURF6, AKT2, SMC1B, CYYR1, CGREF1, ADAMTS15, TNFSF4, OR10W1, NXPE4, P4HA1, OPLAH, MCFD2, BPIFA3, LRRC8D, TGFB1, SIL1, CNPY4,
TOE1, FERRY3, C16orf78, POLL, RHBDL1, SUCO, POPDC1, MATN4, RNASE2, MTTP, CRIM1, CRIP1, ARPC3, TNFSF15, NOTO, SAYSD1, PRR14, NRARP, GPR132, SYT9, ZFP36, SELENOK, LARS2, TBXT, MN1,
CFAP95, MFSD11, CYC1, SNAI1, DIAPH3, MYO1B, BTBD7, XYLT2, GTF3A, LYPD8, ZWINT, LSR, TRPM6, GAMT, CHMP6, TPD52, RAD51C, GJB4, GIGYF2, PHF13, CLBA1, ADAM10, VGLL2, CDK20, APEX2,
PIK3C2G, FERMT2, SLC25A42, CFAP141, MARCHF4, KCNMB4, TMEM179B, GSTO2, ST6GAL2, CCDC180, DNAJC4, CPXM2, ANAPC16, CDC42EP4, PCBP4, USP43, MAMDC2, PIGY, PHETA2, DSG4, STAT6, TOLLIP, XRCC4, C9orf43, C8orf76,
PDCD1, HNF1A, C7, DNAL4, LURAP1, CCDC17, KCNG3, RAB11FIP3, RAB11FIP4, CABP5, RFX2, PTK2B, RGL3, LRRD1, SYCE3, PTGS2, CYP17A1, SLC24A3, HSPA12B, DYNLRB2, SLC8B1, CCDC117, LLPH, CDK5RAP3, CAMKK2,
IGHMBP2, CCNK, LRRC30, PTK2, C1QTNF2, SPCS1, ZC2HC1B, CRYL1, CRYM, SNAI3, LAMP2, FYB2, ATG9B, PEA15, TRPS1, PHYH, MAST3, FXR2, SAP30BP, TSGA13, THEMIS, OVCH2, ATXN7L1, TMA7, FANCL,
COPZ2, FGF3, ANKS1B, DNAH6, TNR, ZNF25, MBD6, MIS12, LRRC19, KHSRP, GOT1L1, OR11H6, TMEM64, PIANP, SLC12A7, CIMIP6, TEX36, DRAM1, COL6A2, ACKR2, MERTK, WLS, GBP6, NR2F1, HPDL,
BPIFB2, TICAM1, LAMC2, TBC1D13, OR10P1, SOX18, FMO1, PTPRO, RBM12B, DCTN4, NODAL, GRIP1, SMIM23, RAB1A, POU2F3, ABHD14A, SLC26A2, CNTNAP3, ADAMTS9, SLC35F4, RYBP, NEDD8, TMEM209, FMNL3, ADAMTS12,
RPP25, RIPK3, PM20D2, SELENOW, PLEKHM3, EBPL, CHD3, ZFP28, SLC44A5, RSPH3, CHRNA10, INSC, CLPX, SMAD9, ANKRD52, EEF1B2, RNF10, ACYP1, CBLL1, CRISP1, MAPK7, CNOT6L, TMEM74, FAM76A, TMEM38A,
TLCD2, C11orf91, SNAP29, HPCAL4, MORC1, OR52D1, RRAS, LYRM4, SLC1A3, PDE5A, BAIAP2L2, TSPAN31, CPA3, NBEA, SSR4, SQLE, HEY1, FOXF2, GUCY1B1, TFCP2L1, SLC25A21, EGFL7, BEX4, ZFP92, HEPHL1,
MTMR4, HOXD12, LDHA, CES4A, NR2C2, NOL4, CSGALNACT1, FBH1, LHFPL1, RTL6, HEMGN, IL1RAPL1, WT1, DGKG, PPIL6, TBC1D10C, MICU2, ASXL3, FBXL19, EMX2, LRTM1, ST18, HEATR5A, QPCT, SSBP1,
RHAG, GRM1, TBC1D21, SETDB2, ARPC2, EHD2, ZNF790, TRUB1, HOOK1, LIPG, MYL1, RPS3, MDM4, PROX1, MPEG1, DAB1, TAF7L, SLCO6A1, SLCO1A2, SPAG8, GATA3, IL27RA, SAG, PIERCE2, UBE2A,
WDR26, LRRC36, CHST10, USP4, COL8A2, RRAS2, CAV3, HSPA2, IRX1, PCP2, CABYR, ZFP36L2, CXorf66, NELL2, COQ4, PTPRN2, DCAF7, FAM117B, C3orf52, STX5, CLPS, DDB2, SH3PXD2A, ANKRD44, FHIP2A,
SUPT5H, TMEM154, INPP5D, SCML4, ZNHIT2, EPOR, SLC10A6, VANGL1, MFAP3, NIN, C1orf174, STEAP3, LMTK3, FAM181B, ADIPOQ, FOS, KLHDC8B, NME7, ANKRD1, RCOR2, MICAL1, UBE2K, DEPDC7, PNRC2, BANF1,
KRI1, MYG1, BBS4, CNTROB, PPP1CA, PCSK1, TNFSF8, PSMG3, FIBIN, EPS15, KRT40, TNFSF18, TRIT1, STK38, NCOA3, UBE2T, SLIT3, ZMYM3, PTP4A3, FBXO17, OSBPL2, FLRT1, EXTL1, BRIP1, CHODL,
BANF2, AMT, PRRC1, PCMTD2, CLEC1B, TLR2, IFNE, VPS54, CPNE5, VMAC, PLAGL1, GSX1, PRSS45P, PCCA, MYOCD, COL4A1, NAGLU, FEM1B, SLC25A32, TRPC3, RUFY4, PGRMC2, TAF12, KMT5B, ABL2,
SAMD12, OR10Q1, HSPA1L, VPS33A, VKORC1, CDH11, FADS2, SRSF2, GPR4, IBA57, NLRP6, MORN1, IHO1, CHD5, TAF9B, LY6G6C, TMEFF2, RETREG2, MARCHF10, FBXL16, BAIAP2, ADAM17, SOX12, VWA3B, SLC6A20,
SYNPO, COPZ1, SEC61B, EVC, GMEB1, RGMA, TMED1, RIN1, MRPL50, TRAPPC14, ARL2BP, TRAFD1, MCRIP1, ERP44, SYCP2, F13A1, TMEM54, RRAGD, H2AZ2, SLC2A13, FANCC, SDK2, ZFP2, SNX6, TPM3,
OXCT1, RNF151, NEURL2, SESTD1, RMDN2, SGCE, ADAMTS18, SMPDL3A, DAPK1, HERC1, OPTC, MSL1, YBX1, RLIG1, C1orf115, PTH, SH3YL1, KCTD21, LMAN2L, MAB21L3, RCN1, MAOA, UGT3A1, RBPMS2, C6orf163,
LRRC10, FXYD1, EFCAB11, ATP6V1F, CEBPE, CASZ1, C14orf119, CASP7, SHISA2, RCVRN, PSME3IP1

Gene set: r7 part of spinal trigeminal nucleus, interpolar part
